Organism: Rattus norvegicus
Source: Rat Genome Database disease ontology annotations
Evidence codes: ISO sequence orthology

Genes annotated directly (20):
- Ercc1 (ERCC excision repair 1, endonuclease non-catalytic subunit): treatment, ISO PMID:23543295
- Ugt1a1 (UDP glucuronosyltransferase family 1 member A1): susceptibility, ISO PMID:15007088; ISO PMID:20177420; ISO PMID:23783485; 1 more | treatment, ISO PMID:16636344
- Sod2 (superoxide dismutase 2): susceptibility, ISO PMID:20309628
- Il1a (interleukin 1 alpha): treatment, ISO PMID:7666093
- Gstp1 (glutathione S-transferase pi 1): susceptibility, ISO PMID:23812950
- Tp53 (tumor protein p53): susceptibility, ISO PMID:24732641
- Abcc2 (ATP binding cassette subfamily C member 2): susceptibility, ISO PMID:18294295
- Dpyd (dihydropyrimidine dehydrogenase): treatment, ISO PMID:11156223; ISO PMID:12209976; ISO PMID:19473056; 1 more
- Abcb1a (ATP binding cassette subfamily B member 1A): susceptibility, ISO PMID:17534875; ISO PMID:22271208; ISO PMID:25007187
- RT1-Bb (RT1 class II, locus Bb): ISO PMID:27400856
- Mdm2 (MDM2 proto-oncogene): susceptibility, ISO PMID:24732641
- Csf3 (colony stimulating factor 3): treatment, ISO PMID:17660602; ISO PMID:2461131
- Ercc6 (ERCC excision repair 6, chromatin remodeling factor): treatment, ISO PMID:28924235
- Cyp2c79 (cytochrome P450, family 2, subfamily c, polypeptide 79): susceptibility, ISO PMID:21702053
- Ercc2 (ERCC excision repair 2, TFIIH core complex helicase subunit): treatment, ISO PMID:21047201
- Fcgr3a (Fc gamma receptor 3A): ISO PMID:19933905; ISO PMID:20730791; ISO PMID:21883784
- Slco1b2 (solute carrier organic anion transporter family member 1B2): susceptibility, ISO PMID:18294295
- Cyp3a9 (cytochrome P450, family 3, subfamily a, polypeptide 9): susceptibility, ISO PMID:19332043; ISO PMID:21702053
- Gstt1 (glutathione S-transferase theta 1): susceptibility, ISO PMID:23812950
- Pold1 (DNA polymerase delta 1, catalytic subunit): treatment, ISO PMID:28924235

Shown not to apply (3):
- Abcc2 : no association, ISO PMID:23188068
- Dpyd : no association, ISO PMID:19473056
- Slco1b2 : no association, ISO PMID:23188068

Further genes annotated to more specific terms (3):
Ace, Mbl2, Itpa

Disease: Drug-induced Neutropenia
A significant reduction in NEUTROPHIL count associated with CHEMOTHERAPY or other drug treatment.
Identifier: DOID:9004486
Parent terms: is a neutropenia; is a Drug-Induced Agranulocytosis
Child terms with annotated genes: Chemotherapy-Induced Febrile Neutropenia (8)
